GO term: positive regulation of antibacterial peptide production
Species: Rattus norvegicus
Database: Gene Ontology annotations
Description: Any process that activates or increases the frequency, rate, or extent of antibacterial peptide production.
Identifier: GO:0002803
Synonyms: up regulation of antibacterial peptide production; up-regulation of antibacterial peptide production; upregulation of antibacterial peptide production
Parent terms: is a positive regulation of antimicrobial peptide production; is a regulation of antibacterial peptide production; is a positive regulation of defense response to bacterium
Regulates: positively regulates antibacterial peptide production
Child terms with annotated genes: positive regulation of antibacterial peptide biosynthetic process (1)
Aspect: biological process
Evidence codes: IEA electronic annotation; ISO sequence orthology

Genes annotated directly (2):
- Pgc (progastricsin): involved in, IEA; ISO
- Klk1c10 (kallikrein 1-related peptidase C10): involved in, ISO

Further genes annotated to more specific terms (1):
Nod2
